Organism: Danio rerio
Source: Alliance of Genome Resources disease annotations
Evidence codes: IEA electronic annotation

Associated genes (2):
- actn2a (actinin, alpha 2a): implicated via orthology, IEA based on ACTN2 (Hsa)
- actn2b (actinin, alpha 2b): implicated via orthology, IEA based on ACTN2 (Hsa)

Disease: congenital myopathy 8
A congenital myopathy that is characterized by hypotonia and delayed motor development apparent from infancy or childhood, resulting in difficulties walking or loss of ambulation within the first few decades and that has material basis in heterozygous mutation in the ACTN2 gene on chromosome 1q43. Heterozygous mutation in the ACTN2 gene can also cause distal myopathy-6 (MPD6), which shows later onset and is less severe.
Identifier: DOID:0081342
Synonyms: CMYO8; CMYP8; Congenital Myopathy with Structured Cores and Z-Line Abnormalities; MSCD; MULTIPLE STRUCTURED CORE DISEASE; MYOCOZ
Parent terms: is a autosomal dominant disease; is a congenital myopathy
